# METHYL PARATHIONE

Organism: Homo sapiens
Source: DGIdb

Targets (4):
- ALDH1A1 (aldehyde dehydrogenase 1 family member A1): DTC
- CYP3A4 (cytochrome P450 family 3 subfamily A member 4): DTC
- THRB (thyroid hormone receptor beta): DTC
- VDR (vitamin D receptor): DTC
